GO term: neurotrophin receptor binding
Species: Mus musculus
Database: Gene Ontology annotations
Description: Binding to a neurotrophin receptor.
Identifier: GO:0005165
Parent terms: is a cytokine receptor binding
Child terms with annotated genes: nerve growth factor receptor binding (2); neurotrophin p75 receptor binding (6); neurotrophin TRK receptor binding (8)
Aspect: molecular function
Evidence codes: IEA electronic annotation

Genes annotated directly (1):
- Ntf3 (neurotrophin 3): enables, IEA

Further genes annotated to more specific terms (15):
- Bdnf (brain derived neurotrophic factor)
- Bex3 (brain expressed X-linked 3)
- Efna5 (ephrin A5)
- Frs2 (fibroblast growth factor receptor substrate 2)
- Grb2 (growth factor receptor bound protein 2)
- Ngf (nerve growth factor)
- Ngfr (nerve growth factor receptor (TNFR superfamily, member 16))
- Nradd (neurotrophin receptor associated death domain)
- Ntf5 (neurotrophin 5)
- Ntrk1 (neurotrophic tyrosine kinase, receptor, type 1)
- Pik3r1 (phosphoinositide-3-kinase regulatory subunit 1)
- Plcg1 (phospholipase C, gamma 1)
- Shc1 (src homology 2 domain-containing transforming protein C1)
- Zfp110 (zinc finger protein 110)
- Zfp369 (zinc finger protein 369)
